Organism: Homo sapiens
Source: Human Protein Atlas

Genes (6):
- GPHN (gephyrin)
- MOCOS
- MOCS1
- MOCS2
- MOCS3
- NFS1 (NFS1 cysteine desulfurase)

Gene class: Molybdenum cofactor biosynthesis
